normal protein oligomerization
Schizosaccharomyces pombe, PomBase single-locus phenotype annotations

A cellular process phenotype observed in the vegetative growth phase of the life cycle in which protein oligomerization is normal (i.e. indistinguishable from wild type).

Identifier: FYPO:0005221
Synonyms: normal protein oligomerisation; normal protein oligomerization during vegetative growth
Parent terms: is a normal protein complex assembly during vegetative growth

Genes whose perturbation gives this phenotype (3):
- ctp1 (CtIP family endonuclease): ctp1-R32A,K41A (amino_acid_mutation, Not assayed or wild type, Other) PMID:25580577; ctp1-1-60 (partial_amino_acid_deletion, Not assayed or wild type, Other) PMID:25580577
- pcn1 (DNA polymerase delta processivity factor): pcn1-3 (amino_acid_mutation, Not assayed or wild type, Other) PMID:9563836
- cdc15 (F-BAR domain protein Cdc15): cdc15-3A (amino_acid_mutation, Not assayed or wild type, microscopy) PMID:33357436
